# 12086872-Table11a

Organism: Homo sapiens
Source: Enrichr library GeneSigDB
Set type: gene signatures transcribed from tables of published papers
Resource: https://pubmed.ncbi.nlm.nih.gov/22110038/

Genes (36):
BTG2 CRADD UTP3 BST2 ATM CASP8 CLEC2B NPC1 TUBA4A CD27 ENG ECM1 SEPTIN11 MAPKAPK3 AGPS LGMN STARD7 PON2 DGKD GPAA1 DPYD TRAM2 CASP10 GYPC CNN3
SLU7 TSC22D4 CTDSPL AKR1C3 CAPZB ABL1 ACTN1 IL10RB SLC2A5 CCND2 SPARC

Study: PMID:12086872
